GO0008089 anterograde axon cargo transport
Homo sapiens, miEAA, miRWalk GO mature

microRNAs (59):
- hsa-let-7b-5p
- hsa-let-7c-5p
- hsa-let-7f-5p
- hsa-miR-1-3p
- hsa-miR-100-5p
- hsa-miR-101-3p
- hsa-miR-10a-5p
- hsa-miR-10b-5p
- hsa-miR-122-5p
- hsa-miR-124-3p
- hsa-miR-128-3p
- hsa-miR-130b-3p
- hsa-miR-148a-3p
- hsa-miR-149-5p
- hsa-miR-15a-5p
- hsa-miR-16-5p
- hsa-miR-17-5p
- hsa-miR-185-5p
- hsa-miR-18a-3p
- hsa-miR-18a-5p
- hsa-miR-192-5p
- hsa-miR-193b-3p
- hsa-miR-197-3p
- hsa-miR-19b-3p
- hsa-miR-20a-5p
- hsa-miR-21-5p
- hsa-miR-214-3p
- hsa-miR-215-5p
- hsa-miR-221-3p
- hsa-miR-222-3p
- hsa-miR-23b-3p
- hsa-miR-25-3p
- hsa-miR-26b-5p
- hsa-miR-27b-3p
- hsa-miR-30a-5p
- hsa-miR-30b-5p
- hsa-miR-30c-2-3p
- hsa-miR-30c-5p
- hsa-miR-3176
- hsa-miR-32-5p
- hsa-miR-324-5p
- hsa-miR-328-3p
- hsa-miR-335-5p
- hsa-miR-34a-5p
- hsa-miR-377-3p
- hsa-miR-378a-3p
- hsa-miR-421
- hsa-miR-423-3p
- hsa-miR-423-5p
- hsa-miR-425-5p
- hsa-miR-484
- hsa-miR-615-3p
- hsa-miR-652-3p
- hsa-miR-7-5p
- hsa-miR-744-5p
- hsa-miR-877-5p
- hsa-miR-9-5p
- hsa-miR-92a-3p
- hsa-miR-93-5p
